V5L.pppp
Caenorhabditis elegans, Alliance of Genome Resources curated wild-type expression

post-embryonic cell of pedigree V5L.pppp

Identifier: WBbt:0007455
Parent terms: is a post-embryonic cell

Genes expressed here (1):
- lin-42 (PAS domain-containing protein;Period protein homolog lin-42): (Nematoda Life Stage, in situ reporter) PMID:10550049
